Organism: Homo sapiens
Source: Harmonizome dataset GO Molecular Function Annotations 2025
Set type: molecular function
Association: gene-molecular function associations from curated gene annotations
Measurement: association by literature curation

Genes (26):
ADAP2 AKT1 ANXA8L1 ARAP3 COMMD1 DAPP1 FCHSD2 GAB2 HIP1 HIP1R KIF16B MAPKAP1 MYO1G NCF1 OBSCN PHLDA3 PLA2G4E PLEK PLEKHA1 PLEKHA2 PLEKHA4 RAG2 SESTD1 TTPA WASHC2C
ZFYVE1

Set: phosphatidylinositol-3,4-bisphosphate binding
Interacting selectively and non-covalently with phosphatidylinositol-3,4-bisphosphate, a derivative of phosphatidylinositol in which the inositol ring is phosphorylated at the 3' and 4' positions. (Gene Ontology, GO_0043325)
Link: http://amigo.geneontology.org/amigo/term/GO:0043325
